Organism: Homo sapiens
Source: Enrichr library Orphanet Augmented 2021
Set type: genes associated with a disease
Resource: http://www.orphadata.org/

Genes (102):
- ACTL6A (actin like 6A)
- ADK (adenosine kinase)
- AIFM1 (apoptosis inducing factor mitochondria associated 1)
- AIMP2 (aminoacyl tRNA synthetase complex interacting multifunctional protein 2)
- ALG5 (ALG5 dolichyl-phosphate beta-glucosyltransferase)
- ATP5PB (ATP synthase peripheral stalk-membrane subunit b)
- C1GALT1C1 (C1GALT1 specific chaperone 1)
- CHAC2 (ChaC glutathione specific gamma-glutamylcyclotransferase 2)
- CHCHD1 (coiled-coil-helix-coiled-coil-helix domain containing 1)
- CHCHD3 (coiled-coil-helix-coiled-coil-helix domain containing 3)
- CHCHD4 (coiled-coil-helix-coiled-coil-helix domain containing 4)
- CIAO2A (cytosolic iron-sulfur assembly component 2A)
- CLP1 (cleavage factor polyribonucleotide kinase subunit 1)
- COQ2 (coenzyme Q2, polyprenyltransferase)
- COQ3 (coenzyme Q3, methyltransferase)
- COX10 (cytochrome c oxidase assembly factor heme A:farnesyltransferase COX10)
- CPSF3 (cleavage and polyadenylation specific factor 3)
- DARS2 (aspartyl-tRNA synthetase 2, mitochondrial)
- DERA (deoxyribose-phosphate aldolase)
- DPM1 (dolichyl-phosphate mannosyltransferase subunit 1, catalytic)
- FASTKD3 (FASTK mitochondrial RNA regulator 3)
- GLRX2 (glutaredoxin 2)
- GON7 (GON7 subunit of KEOPS complex)
- GPN3 (GPN-loop GTPase 3)
- HCCS (holocytochrome c synthase)
- KARS1 (lysyl-tRNA synthetase 1)
- KGD4 (alpha-ketoglutarate dehydrogenase subunit 4)
- LACTB2 (lactamase beta 2)
- LRR1 (leucine rich repeat protein 1)
- LYPLA1 (lysophospholipase 1)
- MAIP1 (matrix AAA peptidase interacting protein 1)
- MCTS1 (MCTS1 re-initiation and release factor)
- METAP1 (methionyl aminopeptidase 1)
- METTL5 (methyltransferase 5, N6-adenosine)
- MGME1 (mitochondrial genome maintenance exonuclease 1)
- MIPEP (mitochondrial intermediate peptidase)
- MIX23 (mitochondrial matrix import factor 23)
- MMADHC (metabolism of cobalamin associated D)
- MRPL1 (mitochondrial ribosomal protein L1)
- MRPL11 (mitochondrial ribosomal protein L11)
- MRPL13 (mitochondrial ribosomal protein L13)
- MRPL15 (mitochondrial ribosomal protein L15)
- MRPL16 (mitochondrial ribosomal protein L16)
- MRPL18 (mitochondrial ribosomal protein L18)
- MRPL36 (mitochondrial ribosomal protein L36)
- MRPL39 (mitochondrial ribosomal protein L39)
- MRPL44 (mitochondrial ribosomal protein L44)
- MRPL47 (mitochondrial ribosomal protein L47)
- MRPL58 (mitochondrial ribosomal protein L58)
- MRPS10 (mitochondrial ribosomal protein S10)
- MRPS15 (mitochondrial ribosomal protein S15)
- MRPS35 (mitochondrial ribosomal protein S35)
- MTCH2 (mitochondrial carrier 2)
- MTIF2 (mitochondrial translational initiation factor 2)
- NIP7 (nucleolar pre-rRNA processing protein NIP7)
- NIPA2 (NIPA magnesium transporter 2)
- NUDT15 (nudix hydrolase 15)
- NUP37 (nucleoporin 37)
- OSTC (oligosaccharyltransferase complex non-catalytic subunit)
- OXSM (3-oxoacyl-ACP synthase, mitochondrial)
- PDSS2 (decaprenyl diphosphate synthase subunit 2)
- PEX7 (peroxisomal biogenesis factor 7)
- PIGW (phosphatidylinositol glycan anchor biosynthesis class W)
- PLGRKT (plasminogen receptor with a C-terminal lysine)
- PRDX3 (peroxiredoxin 3)
- PSMA1 (proteasome 20S subunit alpha 1)
- PSMA2 (proteasome 20S subunit alpha 2)
- PSMA3 (proteasome 20S subunit alpha 3)
- PSMA4 (proteasome 20S subunit alpha 4)
- PSMA5 (proteasome 20S subunit alpha 5)
- PSMC2 (proteasome 26S subunit, ATPase 2)
- PUS3 (pseudouridine synthase 3)
- RPF1 (ribosome production factor 1 homolog)
- RPF2 (ribosome production factor 2 homolog)
- RPL26L1 (ribosomal protein L26 like 1)
- RPP40 (ribonuclease P/MRP subunit p40)
- RTN4IP1 (reticulon 4 interacting protein 1)
- RWDD4 (RWD domain containing 4)
- SDHB (succinate dehydrogenase complex iron sulfur subunit B)
- SETD9 (SET domain containing 9)
- SF3B6 (splicing factor 3b subunit 6)
- SNRPG (small nuclear ribonucleoprotein polypeptide G)
- TFB2M (transcription factor B2, mitochondrial)
- TGDS (TDP-glucose 4,6-dehydratase)
- TIMCC (TIM double twin CX3C motif chaperone)
- TIMM23 (translocase of inner mitochondrial membrane 23)
- TIMM8A (translocase of inner mitochondrial membrane 8A)
- TMA16 (translation machinery associated 16 homolog)
- TMEM126A (transmembrane protein 126A)
- TOMM22 (translocase of outer mitochondrial membrane 22)
- TRIAP1 (TP53 regulated inhibitor of apoptosis 1)
- TRMT10A (tRNA methyltransferase 10A)
- TRMT10C (tRNA methyltransferase 10C, mitochondrial RNase P subunit)
- TTC27 (tetratricopeptide repeat domain 27)
- TXNDC17 (thioredoxin domain containing 17)
- TXNDC9 (thioredoxin domain containing 9)
- UCHL3 (ubiquitin C-terminal hydrolase L3)
- UQCRFS1 (ubiquinol-cytochrome c reductase, Rieske iron-sulfur polypeptide 1)
- VPS25 (vacuolar protein sorting 25 homolog)
- WARS2 (tryptophanyl tRNA synthetase 2, mitochondrial)
- YARS2 (tyrosyl-tRNA synthetase 2)
- YEATS4 (YEATS domain containing 4)

Gene set: Leigh syndrome with nephrotic syndrome ORPHA:255249
